GO Molecular Function Annotations 2023
Organism: Homo sapiens
Source: Harmonizome
curated annotations of genes with molecular functions

## cytidine transmembrane transporter activity
Genes: SLC28A1, SLC29A1, SLC29A2, SLC29A3

## UDP-glucose 6-dehydrogenase activity
Catalysis of the reaction: H(2)O + 2 NAD(+) + UDP-alpha-D-glucose = 3 H(+) + 2 NADH + UDP-alpha-D-glucuronate. (Gene Ontology, GO_0003979)
Genes: UGDH

## left-handed Z-DNA binding
Interacting selectively and non-covalently with DNA in the Z form, i.e. a left-handed helix in which the phosphate backbone zigzags. (Gene Ontology, GO_0003692)
Genes: IGF2BP1

## nitric oxide transmembrane transporter activity
Enables the directed movement of nitric oxide, nitrogen monoxide, from one side of a membrane to the other. (Gene Ontology, GO_0030184)
Genes: AQP1

## all-trans-retinol binding
Genes: ARID4A, CYP27C1, CYP2W1

## inositol-polyphosphate 5-phosphatase activity
Catalysis of the reactions: D-myo-inositol 1,4,5-trisphosphate + H2O = myo-inositol 1,4-bisphosphate + phosphate, and 1D-myo-inositol 1,3,4,5-tetrakisphosphate + H2O = 1D-myo-inositol 1,3,4-trisphosphate + phosphate. (Gene Ontology, GO_0004445)
Genes: INPP5A, INPPL1, PMPCA

## copper ion transmembrane transporter activity
Catalysis of the transfer of copper (Cu) ions from one side of a membrane to the other. (Gene Ontology, GO_0005375)
Genes: ATP7A, ATP7B, SLC11A2, SLC31A1, SLC31A2

## histone H3K4 acetyltransferase activity
Genes: KAT7

## myosin phosphatase regulator activity
Modulation of the activity of the enzyme myosin phosphatase. (Gene Ontology, GO_0017020)
Genes: DMPK, PPP1R16A, PPP1R16B

## iodide transmembrane transporter activity
Catalysis of the transfer of iodide ions from one side of a membrane to the other. (Gene Ontology, GO_0015111)
Genes: ANO1, SLC26A4, SLC5A5

## histone dopaminyltransferase activity
Genes: TGM2

## threonine racemase activity
Catalysis of the reaction: L-threonine = D-threonine. (Gene Ontology, GO_0018114)
Genes: SRR

## ornithine decarboxylase activator activity
Upregulation of the activity of the enzyme ornithine decarboxylase. (Gene Ontology, GO_0042978)
Genes: AZIN1, AZIN2

## cAMP-dependent protein kinase activity
Catalysis of the reaction: ATP + a protein = ADP + a phosphoprotein. This reaction requires the presence of cAMP. (Gene Ontology, GO_0004691)
Genes: PRKAA1, PRKACA, PRKACB, PRKACG, PRKAG1, PRKX

## NAD transmembrane transporter activity
Enables the directed movement of nicotinamide adenine dinucleotide into, out of or within a cell, or between cells; transport may be of either the oxidized form, NAD, or the reduced form, NADH. (Gene Ontology, GO_0051724)
Genes: SLC25A17, SLC25A51, SLC25A52, SLC25A53

## histone H2A methyltransferase activity
Genes: FBL, FBLL1, PRMT6

## histone H2AS1 kinase activity
Genes: RPS6KA5

## creatine transmembrane transporter activity
Enables the directed movement of creatine across a membrane. Creatine is a compound synthesized from the amino acids arginine, glycine, and methionine that occurs in muscle. (Gene Ontology, GO_0005308)
Genes: SLC16A12, SLC16A9, SLC6A13, SLC6A8

## xanthine dehydrogenase activity
Catalysis of the reaction: xanthine + NAD+ + H2O = urate + NADH + H+. (Gene Ontology, GO_0004854)
Genes: SORD

## forked DNA-dependent helicase activity
Genes: BLM, WRN

## tRNA-intron endonuclease activity
Catalysis of the endonucleolytic cleavage of pre-tRNA, producing 5'-hydroxyl and 2',3'-cyclic phosphate termini, and specifically removing the intron. (Gene Ontology, GO_0000213)
Genes: TSEN2, TSEN34, TSEN54

## palmitoleoyltransferase activity
Genes: PORCN

## dihydroorotate dehydrogenase activity
Catalysis of the reaction: (S)-dihydroorotate + A = AH(2) + orotate. (Gene Ontology, GO_0004152)
Genes: DHODH

## GBD domain binding
Interacting selectively and non-covalently with the GTPase protein binding domain (GDB) domain of a protein. The GBD is a short motif, including a minimum region of 16 amino acids, identified in proteins that bind to small GTPases such as Cdc42 and Rac. (Gene Ontology, GO_0032427)
Genes: CDC42, RHOQ

## threonine-tRNA ligase activity
Catalysis of the reaction: ATP + L-threonine + tRNA(Thr) = AMP + diphosphate + L-threonyl-tRNA(Thr). (Gene Ontology, GO_0004829)
Genes: TARS1, TARS2, TARS3

## nucleotide-sugar transmembrane transporter activity
Catalysis of the transfer of a nucleotide-sugar from one side of the membrane to the other. A nucleotide-sugar is any nucleotide in which the distal phosphoric residue of a nucleoside 5'-diphosphate is in glycosidic linkage with a monosaccharide or monosaccharide derivative. (Gene Ontology, GO_0005338)
Genes: SLC35D2, SLC35E3

## long-chain-aldehyde dehydrogenase activity
Genes: ALDH3A2

## glutaryl-CoA dehydrogenase activity
Catalysis of the reaction: glutaryl-CoA + acceptor = crotonoyl-CoA + CO2 + reduced acceptor. (Gene Ontology, GO_0004361)
Genes: GCDH

## pre-mRNA intronic pyrimidine-rich binding
Interacting selectively and non-covalently with a pyrimidine-rich (CU-rich) intronic sequence of a pre-messenger RNA (pre-mRNA). (Gene Ontology, GO_0097158)
Genes: ELAVL4, RBM4

## histone H2A kinase activity
Genes: DCAF1, RPS6KA5

